# membrane-bounded organelle

Organism: Mus musculus
Source: miEAA, miRPathDB GO Cellular component mature

microRNAs (9):
mmu-miR-7650-3p, mmu-miR-1932, mmu-miR-378b, mmu-miR-1960, mmu-miR-7085-3p, mmu-miR-1191b-3p, mmu-miR-126a-5p, mmu-miR-369-5p, mmu-miR-100-3p
